# ABC-type peptide antigen transporter activity

Organism: Danio rerio
Source: Gene Ontology annotations
Aspect: molecular function
Evidence codes: IEA electronic annotation

Catalysis of the reaction: peptide antigen(in) + ATP = peptide antigen(out) + ADP + phosphate.

Genes annotated directly (3):
- tap1 (transporter 1, ATP-binding cassette, sub-family B (MDR/TAP)): enables, IEA
- tap2a (transporter associated with antigen processing, subunit type a): enables, IEA
- tap2t (transporter associated with antigen processing, subunit type t, teleost specific): enables, IEA

Identifier: GO:0015433
Synonyms: ATP-dependent peptide antigen transmembrane transporter activity; major histocompatibility peptide transporter activity; peptide antigen-transporting ATPase activity
Parent terms: is a ABC-type peptide transporter activity
